Organism: Mus musculus
Source: Gene Ontology annotations
Aspect: cellular component
Evidence codes: IDA direct assay; IEA electronic annotation; ISO sequence orthology; ISS sequence or structural similarity

Genes annotated directly (12):
- Agl (amylo-1,6-glucosidase, 4-alpha-glucanotransferase): located in, IDA PMID:17908927
- Bag5 (BCL2-associated athanogene 5): located in, IEA; ISO; ISS PMID:15603737
- Gys1 (glycogen synthase 1, muscle): located in, IDA PMID:17908927
- Htt (huntingtin): located in, IDA PMID:15615787; ISO; IEA
- Keap1 (kelch-like ECH-associated protein 1): located in, IDA PMID:20173742; IDA PMID:20421418; IEA; ISO
- Miox (myo-inositol oxygenase): located in, ISS
- Mt3 (metallothionein 3): located in, ISS; IEA; ISO
- Psmc4 (proteasome (prosome, macropain) 26S subunit, ATPase, 4): located in, ISO; IEA
- Psmc5 (protease (prosome, macropain) 26S subunit, ATPase 5): located in, ISO; IEA
- Psmc6 (proteasome (prosome, macropain) 26S subunit, ATPase, 6): located in, ISO; IEA
- Snca (synuclein, alpha): located in, IDA PMID:17222866; IDA PMID:24076025; ISO
- Wdfy3 (WD repeat and FYVE domain containing 3): located in, ISS; ISO

Genes annotated directly: located in, IEA; ISO (5):
- Sqstm1 (sequestosome 1)
- Prnp (prion protein)
- Hap1 (huntingtin-associated protein 1)
- Hdac6 (histone deacetylase 6)
- Sncb (synuclein, beta)

Genes annotated directly: located in, ISO (6):
- Iapp (islet amyloid polypeptide)
- Hsp90ab1 (heat shock protein 90 alpha (cytosolic), class B member 1)
- Hspa1b (heat shock protein family A (Hsp70) member 1B)
- Rad50 (RAD50 double strand break repair protein)
- Dnajb2 (DnaJ heat shock protein family (Hsp40) member B2)
- Hspa1a (heat shock protein family A (Hsp70) member 1A)

Further genes annotated to more specific terms (56):
Atf4 Eps15 Ucma Slf1 Ubd Trim37 Xrn2 Trim50 Nefh Nup153 Hoxd3 Tdp2 Ifi204 Ubqln1 Zbtb14 Psen1 Psap Slc2a3 Nup98 Hspb7 Atxn1 Eef2 Pold1 Nub1 Herpud1
Gpx1 Lrrk2 Fgr Rangap1 Dvl2 Stub1 Atxn3 Fbxo7 Nefm Nxf1 Prdm16 Mapt Klhl14 Hoxc9 Wsb1 Clu Sfmbt2 Ranbp2 Card14 Tpr Klf8 Arih1 Prkn Rnf32 Pabpn1
Rad18 Nbn Picalm Edem1 Prkcq Stradb

GO term: inclusion body
A discrete intracellular part formed of aggregated molecules such as proteins or other biopolymers.
Identifier: GO:0016234
Parent terms: is a intracellular anatomical structure
Child terms with annotated genes: aggresome (35); nuclear inclusion body (13); glial cytoplasmic inclusion (1); Lewy body (9); neurofibrillary tangle (5)
